Organism: Dictyostelium discoideum
Source: Gene Ontology annotations
Aspect: molecular function
Evidence codes: IBA biological aspect of ancestor; IEA electronic annotation

Genes annotated directly (2):
- DDB_G0268810 (magnesium-translocating P-type ATPase): enables, IEA
- DDB_G0289985 (hypothetical protein): enables, IBA

GO term: P-type magnesium transporter activity
Enables the transfer of a solute or solutes from one side of a membrane to the other according to the reaction: ATP + H2O + Mg2+(out) = ADP + phosphate + Mg2+(in).
Identifier: GO:0015444
Synonyms: magnesium importing ATPase activity
Parent terms: is a magnesium ion transmembrane transporter activity; is a P-type ion transporter activity; is a ATPase-coupled monoatomic cation transmembrane transporter activity
